open rectifier potassium channel activity (GO:0005252)
Rattus norvegicus, miEAA, GO Annotations indirect mature

microRNAs (1):
- rno-miR-133a-3p
